Organism: Homo sapiens
Source: Harmonizome dataset Hub Proteins Protein-Protein Interactions
Set type: hub protein
Association: protein-hub protein associations from aggregated protein-protein interaction data
Measurement: association by data aggregation

Genes (133):
AAR2, ACLY, AIMP1, ANXA2, AP1B1, AP3B1, AP3D1, AP3S2, APEX1, ARFIP2, ARRB1, ARRB2, ASAP2, ASAP3, ATP6V0C, BTF3, CACYBP, CAPN1, CCDC47, CHRM3, CLIC1, COPS4, CS, CYTH2, DCPH1,
DCTN1, DDOST, DDX19B, DDX5, DHPS, DHX9, DLD, DNAAF5, DYNC1H1, ECPAS, EEF1E1, EGFR, EIF3E, EIF3G, EIF3I, EIF4G1, EIF6, EMC1, EPPK1, EXOC5, EZR, GANAB, GART, GCLM, GDI2,
GLS, GOT2, GSPT1, GTF2I, HDLBP, HNRNPM, HSPA4L, HYOU1, IARS1, IMMT, IMPDH2, IPO11, IQGAP1, KHSRP, KIF5B, LRPPRC, MAPK8IP3, MAT2A, MCM3, MEPCE, MSH2, MTHFD1, NASP, NCAPG, NCLN,
NPEPPS, NUDC, NUP93, OAT, PABPC4, PALS1, PCBP3, PFDN2, PFKP, PGD, PIP5K1A, PIP5K1C, PLD1, PLS1, POLD1, PSMD8, QTRT1, RAB11FIP3, RAB3GAP2, RABGAP1, RALA, RCC2, RGS10, RPN1, RPN2,
RPS29, RTCA, RUVBL1, RUVBL2, SEC11A, SEC13, SEPTIN2, SERBP1, SF3A1, SF3B1, SLC2A4, SLC3A2, SMARCC1, SMC2, SNRPA1, SOD2, SPAG9, SRP14, SRPRB, SSR4, TALDO1, TARDBP, TARS1, TRIM23, TRIM28,
TRMT112, UBE2D3, UQCRC2, USO1, VHL, XPO5, YARS1, ZNF709

Gene list: ARF6
ADP-ribosylation factor 6. This gene encodes a member of the human ARF gene family, which is part of the RAS superfamily. The ARF genes encode small guanine nucleotide-binding proteins that stimulate the ADP-ribosyltransferase activity of cholera toxin and play a role in vesicular trafficking and as activators of phospholipase D. The product of this gene is localized to the plasma membrane, and regulates vesicular trafficking, remodelling of membrane lipids, and signaling pathways that lead to actin remodeling. A pseudogene of this gene is located on chromosome 7. [provided by RefSeq, Jul 2008] (NCBI Entrez Gene Database, 382)
Link: http://www.ncbi.nlm.nih.gov/gene/382
